Organism: Homo sapiens
Source: Enrichr library PFOCR Pathways 2023
Set type: genes read from a pathway figure of a published paper
Resource: https://pfocr.wikipathways.org/

Genes (9):
- ANGPT1 (angiopoietin 1)
- AR (androgen receptor)
- CDC14A (cell division cycle 14A)
- DAXX (death domain associated protein)
- HOXA10 (homeobox A10)
- HOXA11 (homeobox A11)
- MAP2 (microtubule associated protein 2)
- MAP2K1 (mitogen-activated protein kinase kinase 1)
- TP53 (tumor protein p53)

Set: PMC5316362 F2
Study: PMC5316362
